Disease: hemophilia B
Species: Homo sapiens
Database: Rat Genome Database disease ontology annotations
Description: A hemophilia that has material basis in Factor IX deficiency, which makes coagulation much more prolonged. The disease is inherited as an X-linked recessive trait.
Identifier: DOID:12259
Synonyms: Christmas disease; congenital factor IX deficiency; congenital factor IX disorder; F9 deficiencies; F9 Deficiency; factor IX deficiencies
Parent terms: is a hemophilia; is a X-linked recessive disease; is a hemorrhagic disease; is a Inherited Blood Coagulation Disease; is a Coagulation Protein Disorders
Evidence codes: EXP inferred from experiment; IAGP association of genotype and phenotype; IDA direct assay; IMP mutant phenotype; ISO sequence orthology; ISS sequence or structural similarity

Genes annotated directly (3):
- F8 (coagulation factor VIII): IAGP from ClinVar PMID:10519986; IAGP from ClinVar PMID:10691849; IAGP from ClinVar PMID:10910913; 6 more
- F9 (coagulation factor IX): EXP from CTD PMID:2388855; IAGP from ClinVar; IAGP from OMIM; 72 more | treatment, IDA PMID:20351275; IMP PMID:21122306
- F2 (coagulation factor II, thrombin): treatment, IDA PMID:26635073
